Transcription factor: NFYB (nuclear transcription factor Y subunit beta)
Species: Homo sapiens
Database: ChEA3 tissue library, circulatory
Content: genes co-expressed with the factor in samples of this tissue

Co-expressed genes (300):
EMC2, SPIN3, IFT80, KRCC1, CCDC80, DORIP1, PPFIBP2, ADD3, ADAMTS3, ANKRA2, RP11-65B7.2, LIMA1, ZNF404, FAP, AZI2, LPAR1, C1S, DPP4, URI1, CFH, TIMM8AP1, UMAD1, LACC1, CFB, BMI1,
JRKL, FRMPD4, IL1R1, TSEN15, CFAP300, BICC1, SCRN3, C3, TRIQK, SGCE, MAP4K3, PRKCI, NR3C1, LRRC17, DNAI3, DCAF6, ELMOD2, AP4E1, FGF7, GORAB, UST, ENOX1, SCFD1, GOLGA5, CEP63,
DDR2, SNX24, HDDC2, RP11-397J20.1, C1orf198, TVP23B, NT5C2, ZMAT4, PTER, OLFML3, NPR3, ANKRD13A, GOPC, MSC, CCL11, NUDT12, IFT74, SLC39A6, NPY4R2, SERAC1, ZNF25, HSD11B1, CH17-5A7.1, MDFIC, IFT38,
LCA5, DEPTOR, DARS1, NUCB2, PRR16, TMEM263, CFAP36, FAS, KLHDC2, ARNT2, YAP1, UGGT2, HEPH, HMGB1P31, SLC30A9, ARL1, MBD4, SUPT3H, XPOT, CCPG1, TRMT11, PIM1, OSBPL8, LNP1, UGP2,
IFT57, SCP2, FIP1L1, STEAP2, LIPM, RWDD3, CLIP4, HDHD2, CATSPERT, NDFIP1, LHFPL6, SFRP4, MAN1A1, ZKSCAN8P1, FYRD1, CEMIP, FST, FUT8, MFF, MAGEF1, PDGFRA, TCEA1, SEPTIN7, MAP9, SYNC,
MCEE, DTWD1, IMPACT, AGA, ABCA9, SLC39A8, SAR1A, RAD17, LGR4, C1R, ZMYND11, PID1, KYAT3, L3HYPDH, MIA3, RP11-266K4.1, SHOX2, MAP3K7, RMP64, GAS1, CTSO, PTGIS, PIP, ATP6AP2, AC016577.1,
GNG10, ZNF226, SMIM20, ADH5, PKDCC, FAM3C, CTB-16J4.1, DNAJC25, CALD1, KIZ, INHA, CWC22, RIDA, STK38, PTPRQ, PTP4A2, TAX1BP1, OPTN, RAB10, TMEM47, ARFIP1, RSL24D1, PRKAA1, RTL3, PRRX1,
SAMTOR, NR1D2, CTB-55P19.1, GRAMD2B, ARRDC4, CRABP2, CCL7, ARFGAP3, TBC1D23, CXCL6, B4GALT4, LMAN1, ETFDH, RP11-1212A22.4, EBAG9, SHOC2, NEK7, NFE2, TUBE1, BAMBI, GLT8D2, DEPDC7, ETAA1, SLU7, MCU,
CDK14, EEF1B2P3, TMEM59, SMIM14, RAB3GAP1, SLC22A15, SPAG16, NRBF2, IL7, FSTL1, IL20RB, DSTN, PIGK, PRKG1, CLDN12, BTBD8, PRKD1, LARP7, FKBP9, OPN1SW, DYNC2H1, RP11-3B12.4, MYOC, C22orf46P, JKAMP,
RNASE4, IBTK, CHMP2B, SSX2IP, RAB23, UBLCP1, PDHB, ZNF23, PROS1, USP40, TRAM1, AHR, MSX2, CSTA, LNPK, DIPK1A, ZNF558, MFAP5, PRPF18, PTK2B, RP11-159D12.5, COPS2, EBF3, RMDN1, LMO4,
APPL2, P4HA1, DDX50, GPR176, DNAJC1, ATP2C1, RGPD8, KLHL5, RAD50, SCG5, HS2ST1, STXBP5, PRPF39, CYBRD1, ARHGEF25, MAP6, DRAM1, GABRE, REXO2, SLC35B3, C21orf140, RBM7, UBA5, RWDD4, BIVM,
ALDH1L2, SVEP1, FAM218A, CETN3, RNF170, NIPA1, NDFIP2, MICU2, EIF3EP1, ERCC5, UBE2E2, FRS2, THUMPD3, UGCG, TIPRL, CA12, ZHX1, SERPING1, LZTFL1, SERINC1, DMGDH, NHS, FER1L6, GOLGA8M, DLG3
